Organism: Mus musculus
Source: Mouse Genome Informatics, Mammalian Phenotype annotations of single-gene genotypes

Genes whose perturbation gives this phenotype (17):
- Eya1 (EYA transcriptional coactivator and phosphatase 1): Eya1<bor>/Eya1<bor> PMID:18678597; Eya1<tm1Rilm>/Eya1<+> PMID:18678597
- Ush1g (USH1 protein network component sans): Ush1g<js>/Ush1g<js> PMID:18339676
- Myo6 (myosin VI): Myo6<ksv>/Myo6<ksv> PMID:28832620; Myo6<em1Bcgen>/Myo6<+> PMID:31103816
- Dchs1 (dachsous cadherin related 1): Dchs1<tm1.2Irv>/Dchs1<tm1.2Irv> PMID:21303848
- Cdh23 (cadherin related 23 (otocadherin)): Cdh23<v-2J>/Cdh23<v-2J> PMID:18339676
- Jag2 (jagged 2): Jag2<tm1Grid>/Jag2<tm1Grid> PMID:16141228
- Vangl2 (VANGL planar cell polarity 2): Vangl2<Lp>/Vangl2<+> PMID:19008950
- Myo7a (myosin VIIA): Myo7a<816SB>/Myo7a<816SB> PMID:9435277; Myo7a<4626SB>/Myo7a<4626SB> PMID:18339676
- Osbpl2 (oxysterol binding protein-like 2): Osbpl2<em1Cya>/Osbpl2<em1Cya> PMID:35041619
- Fat4 (FAT atypical cadherin 4): Fat4<tm1.1Hmc>/Fat4<tm1.1Hmc> PMID:18604206; Fat4<tm1.1Hmc>/Fat4<tm1.1Hmc> PMID:21303848
- Tomt (transmembrane O-methyltransferase): Tomt<m1Btlr>/Tomt<m1Btlr> PMID:18794526
- Grxcr2 (glutaredoxin, cysteine rich 2): Grxcr2<tm1.1Dck>/Grxcr2<tm1.1Dck> PMID:30157177
- Pcdh15 (protocadherin 15): Pcdh15<av-5J>/Pcdh15<av-5J> PMID:16799054; Pcdh15<av-3J>/Pcdh15<av-3J> PMID:18339676
- Dvl3 (dishevelled segment polarity protein 3): Dvl3<tm1Awb>/Dvl3<tm1Awb> PMID:19008950
- Vangl1 (VANGL planar cell polarity 1): Vangl1<Gt(XL802)Byg>/Vangl1<Gt(XL802)Byg> PMID:18296642
- Ush1c (USH1 protein network component harmonin): Ush1c<tm1.1Ugds>/Ush1c<tm1.1Ugds> PMID:18339676
- Scrib (scribbled planar cell polarity): Scrib<crn2>/Scrib<crn2> PMID:21515572

Further genes annotated to more specific terms (19):
Ptprq, Sec24b, Lrp6, Cobl, Clrn1, Gpsm2, Mks1, Pou1f1, Nr2f1, Fgfr1, m12Anu, Bbs4, Usp53, Ptk7, Adgrv1, Bbs1, Celsr1, Ripor2, Mkks

Phenotype: abnormal orientation of cochlear hair cell stereociliary bundles
misorientation or rotation of inner and/or outer hair cell stereociliary bundles, resulting in defective planar cell polarity of the inner ear sensory epithelium
Identifier: MP:0004522
Parent terms: is a abnormal cochlear hair cell stereociliary bundle morphology
Child terms with annotated genes: abnormal orientation of outer hair cell stereociliary bundles (25); abnormal orientation of inner hair cell stereociliary bundles (12)
